Organism: Mus musculus
Source: miEAA, NPInter mature

microRNAs (28):
mmu-miR-106a-5p, mmu-miR-106b-3p, mmu-miR-130a-3p, mmu-miR-130b-3p, mmu-miR-17-3p, mmu-miR-1907, mmu-miR-1958, mmu-miR-1967, mmu-miR-20a-3p, mmu-miR-20b-3p, mmu-miR-22-3p, mmu-miR-224-5p, mmu-miR-23a-3p, mmu-miR-23b-3p, mmu-miR-27b-3p, mmu-miR-290a-3p, mmu-miR-291b-3p, mmu-miR-292a-3p, mmu-miR-293-3p, mmu-miR-294-3p, mmu-miR-301a-3p, mmu-miR-301b-3p, mmu-miR-494-3p, mmu-miR-539-3p, mmu-miR-544-3p,
mmu-miR-703, mmu-miR-721, mmu-miR-93-3p

microRNA set: Cdk19
